ZFPM1 (Homo sapiens): relations recorded in MSigDB transcription factor motif sets

ZFPM1 has its expression controlled by AR; EGR1; EGR4; ELF2; GATA1; GATA3; IRF1; IRF8; ITGAL; LEF1; LMO2; MECOM; PAX4; POU2F1; STAT1; STAT2.